inner membrane complex
Homo sapiens, Harmonizome dataset COMPARTMENTS Text-mining Protein Localization Evidence Scores

A membrane structure formed of two closely aligned lipid bilayers that lie beneath the plasma membrane and form part of the pellicle surrounding an apicomplexan parasite cell. (Gene Ontology, GO_0070258)

Set type: cellular component
Association: protein-cellular component associations from automated text-mining of biomedical literature
Measurement: association by text-mining

Genes (91):
- MORN1 (MORN repeat containing 1)
- GBA1LP (glucosylceramidase beta 1 like, pseudogene)
- OGDH (oxoglutarate dehydrogenase)
- ADSL (adenylosuccinate lyase)
- MLC1 (modulator of VRAC current 1)
- EPPIN (epididymal peptidase inhibitor)
- MAGT1 (magnesium transporter 1)
- IMMT (inner membrane mitochondrial protein)
- LHFPL5 (LHFPL tetraspan subfamily member 5)
- MDH2 (malate dehydrogenase 2)
- MDH1 (malate dehydrogenase 1)
- STAR (steroidogenic acute regulatory protein)
- SLC25A26 (solute carrier family 25 member 26)
- LOXL1 (lysyl oxidase like 1)
- ABRA (actin binding Rho activating protein)
- TAFAZZIN (tafazzin, phospholipid-lysophospholipid transacylase)
- CTRB2 (chymotrypsinogen B2)
- POTEI (POTE ankyrin domain family member I)
- ACT
- POTEF (POTE ankyrin domain family member F)
- CTRB1 (chymotrypsinogen B1)
- ACTG2 (actin gamma 2, smooth muscle)
- MYOC (myocilin)
- ZFPM2 (zinc finger protein, FOG family member 2)
- ACTA2 (actin alpha 2, smooth muscle)
- HSD3B1 (hydroxy-delta-5-steroid dehydrogenase, 3 beta- and steroid delta-isomerase 1)
- TOMM5 (translocase of outer mitochondrial membrane 5)
- TIMM13 (translocase of inner mitochondrial membrane 13)
- CCL15 (C-C motif chemokine ligand 15)
- MARK4 (microtubule affinity regulating kinase 4)
- TRPM6 (transient receptor potential cation channel subfamily M member 6)
- PPIF (peptidylprolyl isomerase F)
- CTPS1 (CTP synthase 1)
- TOMM7 (translocase of outer mitochondrial membrane 7)
- RAB11B (RAB11B, member RAS oncogene family)
- TIMM23 (translocase of inner mitochondrial membrane 23)
- PODXL (podocalyxin like)
- DNAH8 (dynein axonemal heavy chain 8)
- DCXR (dicarbonyl and L-xylulose reductase)
- MGAM (maltase-glucoamylase)
- PEMT (phosphatidylethanolamine N-methyltransferase)
- TOMM40 (translocase of outer mitochondrial membrane 40)
- LDHAL6B (lactate dehydrogenase A like 6B)
- RAB43 (RAB43, member RAS oncogene family)
- TIMM50 (translocase of inner mitochondrial membrane 50)
- TIMM9 (translocase of inner mitochondrial membrane 9)
- TIMM8A (translocase of inner mitochondrial membrane 8A)
- SUOX (sulfite oxidase)
- NDUFA1 (NADH:ubiquinone oxidoreductase subunit A1)
- INA (internexin neuronal intermediate filament protein alpha)
- SGPL1 (sphingosine-1-phosphate lyase 1)
- CTNNBIP1 (catenin beta interacting protein 1)
- TIMM22 (translocase of inner mitochondrial membrane 22)
- MNT (MAX network transcriptional repressor)
- PRIMA1 (proline rich membrane anchor 1)
- PGD (phosphogluconate dehydrogenase)
- CLEC3A (C-type lectin domain family 3 member A)
- CLEC2B (C-type lectin domain family 2 member B)
- CLEC10A (C-type lectin domain containing 10A)
- LDHAL6A (lactate dehydrogenase A like 6A)
- CYB5A (cytochrome b5 type A)
- DMRTA1 (DMRT like family A1)
- YAP1 (Yes1 associated transcriptional regulator)
- TRPM7 (transient receptor potential cation channel subfamily M member 7)
- BCKDHA (branched chain keto acid dehydrogenase E1 subunit alpha)
- PISD (phosphatidylserine decarboxylase)
- LDHC (lactate dehydrogenase C)
- DECR1 (2,4-dienoyl-CoA reductase 1)
- CSTB (cystatin B)
- CYCS (cytochrome c, somatic)
- CCR1 (C-C motif chemokine receptor 1)
- CHCHD4 (coiled-coil-helix-coiled-coil-helix domain containing 4)
- RBP3 (retinol binding protein 3)
- SAMM50 (SAMM50 sorting and assembly machinery component)
- DHFR (dihydrofolate reductase)
- TST (thiosulfate sulfurtransferase)
- KLHL2 (kelch like family member 2)
- BPI (bactericidal permeability increasing protein)
- SKAP2 (src kinase associated phosphoprotein 2)
- IDH2 (isocitrate dehydrogenase (NADP(+)) 2)
- DHODH (dihydroorotate dehydrogenase (quinone))
- ADRB1 (adrenoceptor beta 1)
- HSD17B6 (hydroxysteroid 17-beta dehydrogenase 6)
- CEBPB (CCAAT enhancer binding protein beta)
- STX6 (syntaxin 6)
- RAB11A (RAB11A, member RAS oncogene family)
- SMPD2 (sphingomyelin phosphodiesterase 2)
- OAT (ornithine aminotransferase)
- LDHB (lactate dehydrogenase B)
- CSNK2B (casein kinase 2 beta)
- MFN1 (mitofusin 1)
